Gene list: HP_INCREASED_MEMORY_CD8_T_CELL_PROPORTION
Species: Homo sapiens
Database: MSigDB 2026.2.Hs, Human Phenotype Ontology
Description: Increased memory CD8+ T cell proportion. Abnormal increase of the memory CD8+ T cell subpopulation, commonly characterized as CD45RA-, CD45RO+, or CD27-, measured as percentage of total CD8+ T cells in the blood, compared to a reference range for a given sex and age-group. [PMID:20146720]
Exact source: HP:0410392

Members (5):
IKZF2, SASH3, IRF1, TCF3, IRF4
